# positive regulation of cardiac ventricle development (GO:1904414)

Organism: Mus musculus
Source: miEAA, GO Annotations indirect mature

microRNAs (7):
mmu-miR-503-5p mmu-miR-15a-5p mmu-miR-27a-3p mmu-miR-324-3p mmu-miR-122-5p mmu-miR-26a-5p mmu-let-7b-5p
